Organism: Homo sapiens
Source: miEAA, GO Annotations indirect mature

microRNAs (104):
hsa-miR-1-3p, hsa-miR-106a-5p, hsa-miR-1226-3p, hsa-miR-124-5p, hsa-miR-1273h-5p, hsa-miR-1288-5p, hsa-miR-1304-5p, hsa-miR-1321, hsa-miR-16-5p, hsa-miR-1827, hsa-miR-1911-3p, hsa-miR-219b-3p, hsa-miR-2467-5p, hsa-miR-25-5p, hsa-miR-302f, hsa-miR-3065-3p, hsa-miR-30a-3p, hsa-miR-30b-3p, hsa-miR-30d-3p, hsa-miR-30e-3p, hsa-miR-3144-5p, hsa-miR-3150b-3p, hsa-miR-3153, hsa-miR-3170, hsa-miR-3177-5p,
hsa-miR-3188, hsa-miR-3192-5p, hsa-miR-335-3p, hsa-miR-335-5p, hsa-miR-34b-3p, hsa-miR-3614-5p, hsa-miR-3649, hsa-miR-3650, hsa-miR-3680-5p, hsa-miR-3689a-3p, hsa-miR-3689b-3p, hsa-miR-3689c, hsa-miR-376a-3p, hsa-miR-376b-3p, hsa-miR-3929, hsa-miR-3942-3p, hsa-miR-3975, hsa-miR-423-3p, hsa-miR-4329, hsa-miR-4455, hsa-miR-4478, hsa-miR-4510, hsa-miR-4524a-3p, hsa-miR-4524b-3p, hsa-miR-4649-3p,
hsa-miR-4666a-5p, hsa-miR-4695-5p, hsa-miR-4704-3p, hsa-miR-4722-5p, hsa-miR-4733-3p, hsa-miR-4739, hsa-miR-4756-5p, hsa-miR-4768-3p, hsa-miR-4784, hsa-miR-4798-3p, hsa-miR-485-5p, hsa-miR-492, hsa-miR-493-5p, hsa-miR-500a-3p, hsa-miR-5100, hsa-miR-5197-3p, hsa-miR-544b, hsa-miR-5572, hsa-miR-5690, hsa-miR-574-5p, hsa-miR-6127, hsa-miR-6129, hsa-miR-6130, hsa-miR-6133, hsa-miR-615-5p,
hsa-miR-6500-3p, hsa-miR-658, hsa-miR-6731-5p, hsa-miR-6733-5p, hsa-miR-6737-5p, hsa-miR-6739-5p, hsa-miR-6746-5p, hsa-miR-6765-5p, hsa-miR-6771-5p, hsa-miR-6779-5p, hsa-miR-6780a-5p, hsa-miR-6793-3p, hsa-miR-6804-3p, hsa-miR-6808-5p, hsa-miR-6812-5p, hsa-miR-6819-5p, hsa-miR-6840-3p, hsa-miR-6855-5p, hsa-miR-6867-5p, hsa-miR-6873-5p, hsa-miR-6884-5p, hsa-miR-6893-5p, hsa-miR-7106-5p, hsa-miR-7160-5p, hsa-miR-765,
hsa-miR-7704, hsa-miR-7851-3p, hsa-miR-8085, hsa-miR-940

microRNA set: spontaneous neurotransmitter secretion (GO:0061669)
